NONMMUG031739
Mus musculus, miEAA, NPInter mature

microRNAs (7):
- mmu-miR-137-3p
- mmu-miR-182-5p
- mmu-miR-342-3p
- mmu-miR-34b-5p
- mmu-miR-34c-5p
- mmu-miR-500-3p
- mmu-miR-501-3p
